Disease: brain stem glioma
Species: Xenopus laevis
Database: Alliance of Genome Resources disease annotations
Description: A brain stem cancer that is characterized by mass lesion of the brainstem, associated cranial nerve nuclei and long tracts, has material basis in abnormally proliferating cells, derives from glial cells.
Identifier: DOID:4202
Synonyms: brainstem neuroglial tumor
Parent terms: is a brain glioma; is a high grade glioma; is a brain stem cancer
Evidence codes: IEA electronic annotation

Associated genes (2):
- pdgfra.S (platelet derived growth factor receptor alpha S homeolog): marker via orthology, IEA based on PDGFRA (Hsa)
- pdgfra.L (platelet derived growth factor receptor alpha L homeolog): marker via orthology, IEA based on PDGFRA (Hsa)
